# increased number of R-loops

Organism: Schizosaccharomyces pombe
Source: PomBase single-locus phenotype annotations

A cell phenotype observed in the vegetative growth phase of the life cycle in which the amount of RNA-DNA hybrid molecules is greater than normal.

Genes whose perturbation gives this phenotype (2):
- scw1 (RNA-binding protein Scw1): scw1delta (deletion, Other) PMID:34464389
- dbp7 (ATP-dependent RNA helicase Dbp7): dbp7delta (deletion, Other) PMID:42231506; dbp7-E302Q (amino_acid_mutation, Not assayed or wild type, Other) PMID:42231506

Further genes annotated to more specific terms (3):
- clr4 (histone lysine H3-K9 methyltransferase (Suv39) Clr4)
- dcr1 (dicer)
- rik1 (CLRC ubiquitin ligase complex WD repeat protein Rik1)

Identifier: FYPO:0007901
Synonyms: increased level of R-loops; increased level of RNA-DNA hybrids
Parent terms: is a altered level of substance in cell during vegetative growth
Child terms with annotated genes: increased number of R-loops at rDNA (1); increased number of R-loops at centromere (3)
